CDK11A
Homo sapiens, Harmonizome dataset NURSA Protein-Protein Interactions

cyclin-dependent kinase 11A. This gene encodes a member of the p34Cdc2 protein kinase family. p34Cdc2 kinase family members are known to be essential for eukaryotic cell cycle control. This gene is in close proximity to CDC2L1, a nearly identical gene in the same chromosomal region. The gene loci including this gene, CDC2L1, as well as metalloprotease MMP21/22, consist of two identical, tandemly linked genomic regions, which are thought to be a part of the larger region that has been duplicated. This gene and CDC2L1 were shown to be deleted or altered frequently in neuroblastoma with amplified MYCN genes. The protein kinase encoded by this gene could be cleaved by caspases and was demonstrated to play roles in cell apoptosis. Many transcript variants encoding several different isoforms have been found for this gene, but the full-length nature of only two have been determined so far. [provided by RefSeq, Jul 2008] (NCBI Entrez Gene Database, 728642)

Link: http://www.ncbi.nlm.nih.gov/gene/728642
Set type: interacting protein
Association: protein-protein associations by co-occurrence of proteins in complexes recovered using IP-MS
Measurement: protein complex by immuno-precipitation followed by mass spectrometry

Genes (1):
SAP30BP
